Organism: Homo sapiens
Source: miEAA, GO Annotations indirect mature

microRNAs (38):
hsa-let-7i-5p hsa-miR-106a-5p hsa-miR-106b-3p hsa-miR-106b-5p hsa-miR-1277-5p hsa-miR-17-5p hsa-miR-190a-3p hsa-miR-20a-5p hsa-miR-20b-5p hsa-miR-26b-5p hsa-miR-3153 hsa-miR-335-5p hsa-miR-342-5p hsa-miR-3609 hsa-miR-3924 hsa-miR-4263 hsa-miR-4463 hsa-miR-450a-1-3p hsa-miR-4651 hsa-miR-4664-5p hsa-miR-4799-5p hsa-miR-5011-5p hsa-miR-505-3p hsa-miR-519d-3p hsa-miR-526b-3p
hsa-miR-548ah-5p hsa-miR-576-5p hsa-miR-608 hsa-miR-6733-5p hsa-miR-6737-5p hsa-miR-6739-5p hsa-miR-6747-5p hsa-miR-6756-5p hsa-miR-6766-5p hsa-miR-6812-5p hsa-miR-6819-5p hsa-miR-7155-5p hsa-miR-93-5p

microRNA set: BMP signaling pathway involved in heart induction (GO:0003130)
